regulation of cholesterol efflux
Mus musculus, Gene Ontology annotations

Any process that modulates the frequency, rate or extent of cholesterol efflux. Cholesterol efflux is the directed movement of cholesterol, cholest-5-en-3-beta-ol, out of a cell or organelle.

Identifier: GO:0010874
Parent terms: is a regulation of cholesterol transport
Regulates: regulates cholesterol efflux
Child terms with annotated genes: positive regulation of cholesterol efflux (29); negative regulation of cholesterol efflux (8)
Aspect: biological process
Evidence codes: IBA biological aspect of ancestor; IEA electronic annotation; IMP mutant phenotype; ISO sequence orthology; ISS sequence or structural similarity

Genes annotated directly (7):
- Abca5 (ATP-binding cassette, sub-family A member 5): involved in, IMP PMID:32687853; ISS; IEA; ISO
- Yjefn3 (YjeF N-terminal domain containing 3): involved in, ISS
- Abca8b (ATP-binding cassette, sub-family A member 8b): involved in, ISS; IEA; ISO
- Ttc39b (tetratricopeptide repeat domain 39B): involved in, IMP PMID:27383786; IBA
- Lamtor1 (late endosomal/lysosomal adaptor, MAPK and MTOR activator 1): involved in, ISS; IEA; ISO
- Abca8a (ATP-binding cassette, sub-family A member 8a): involved in, ISS; ISO
- Naxe (NAD(P)HX epimerase): involved in, ISS; IEA; ISO

Further genes annotated to more specific terms (34):
Srebf2, Pltp, Sirt1, Adipoq, Nr1h2, Irak1, Apoe, Abca7, Ces1a, Egf, Abcg1, Abca2, Ces1e, Ptch1, Cav1, Ces1g, Mapk3, Eepd1, Nr1h3, Zdhhc8, Shh, Pparg, Abca12, Abcg4, Pon1,
Apoa1, Abca3, Nfkb1, Pla2g10, Gps2, Trem2, Ces1f, Abca1, Lrp1
